negative regulation of somatic stem cell division
Rattus norvegicus, Gene Ontology annotations

Any process that stops, prevents or reduces the frequency, rate or extent of somatic stem cell division.

Identifier: GO:1904676
Synonyms: down regulation of somatic stem cell division; down regulation of somatic stem cell renewal; down-regulation of somatic stem cell division; down-regulation of somatic stem cell renewal; downregulation of somatic stem cell division; downregulation of somatic stem cell renewal
Parent terms: is a negative regulation of cell division; is a regulation of somatic stem cell division
Regulates: negatively regulates somatic stem cell division
Aspect: biological process
Evidence codes: ISO sequence orthology

Genes annotated directly (1):
- Mir145 (microRNA 145): involved in, ISO
